Polymerase unspecific (POL)
Therapeutic Target Database, discontinued target



Drugs by highest clinical status
Discontinued in Phase 3: Oxibendazole (inhibitor)
